uterine cervix (part 3 of 3)
Sus scrofa, TISSUES (Jensen lab), experiments channel; confidence from 1 to 5

A constricted portion of an organ or part; especially: the narrow outer end of the uterus.

Identifier: BTO:0001421
Parent terms: part of uterus
Aspect: BrendaTissueOBO

Genes annotated directly: confidence 1, Array, continued:
NMT1, NNAT, NNT, NOC3L, NOL11, NOL12, NOL3, NOL4L, NOL6, NOLC1, NOM1, NONO, NOP10, NOP53, NOTCH4, NOVA1, NOVA2, NPAS2, NPC2, NPEPL1, NPEPPS, NPPC, NPR1, NPR2, NQO2,
NR1D2, NR2C1, NR2C2, NR2F1, NR4A3, NRBF2, NRBP1, NRCAM, NRDC, NREP, NRF1, NRIP1, NRM, NRSN2, NRXN2, NSD1, NSD2, NSDHL, NSF, NSFL1C, NSL1, NSUN2, NT5C2, NT5DC1, NT5DC2,
NTAN1, NTAQ1, NTN1, NTN4, NTNG1, NTRK2, NTRK3, NUAK1, NUBP1, NUCB1, NUDC, NUDCD1, NUDT21, NUDT7, NUMA1, NUP133, NUP153, NUP155, NUP188, NUP205, NUP210, NUP214, NUP50, NUP54, NUP62,
NUP85, NUP98, NUS1, NUTF2, NXF1, NXPE3, NXT2, OAF, OBI1, OBSL1, OCRL, ODR4, OFD1, OGDH, OGFOD1, OGFOD2, OGFRL1, OGT, OIP5, OLFM1, OLFML2A, OLFML3, OPHN1, OPTN, OR13G1,
OR51E1, ORAI3, ORC3, ORC4, ORC5, ORMDL1, ORMDL2, ORMDL3, OSBPL10, OSBPL1A, OSBPL3, OSMR, OSR2, OSTC, OSTM1, OTUD4, OTULINL, OXCT1, OXR1, OXSM, P2RY1, P2RY12, P3H1, P4HA2, PA2G4,
PABIR2, PABPC1L, PABPC4, PACS1, PACSIN2, PADI2, PAF1, PAFAH1B1, PAFAH1B2, PAFAH1B3, PAFAH2, PAICS, PAK1, PAN2, PAN3, PANK1, PANK2, PANK3, PANK4, PAPOLG, PAPPA, PAPSS2, PARD3B, PARG, PARK7,
PARL, PARN, PARP1, PARP11, PARP14, PARP16, PARP2, PARP3, PARP4, PARP8, PATZ1, PAXBP1, PBK, PBXIP1, PCBD1, PCBP4, PCCA, PCCB, PCDH15, PCDH17, PCDH19, PCDH7, PCED1A, PCED1B, PCF11,
PCGF2, PCIF1, PCM1, PCNX1, PCNX4, PCSK1N, PCSK5, PCSK7, PCYOX1, PCYT1A, PDAP1, PDCD11, PDCD1LG2, PDCD4, PDCD5, PDCL, PDCL3, PDE10A, PDE1A, PDE3A, PDE6D, PDE8A, PDE9A, PDGFC, PDGFRL,
PDIA5, PDIK1L, PDK1, PDK3, PDLIM3, PDLIM5, PDP1, PDPK1, PDPN, PDPR, PDS5B, PDSS2, PDXK, PDZRN3, PEA15, PEAK1, PEBP1, PECAM1, PECR, PEDS1, PEF1, PEG3, PELI2, PELO, PEMT,
PEPD, PERP, PES1, PEX1, PEX11A, PEX5, PFAS, PFDN2, PFKFB2, PFKFB3, PFKL, PFKP, PFN1, PGAP6, PGD, PGM1, PGM2, PGM2L1, PGP, PGRMC1, PGS1, PHACTR2, PHACTR3, PHB1, PHB2,
PHC1, PHC3, PHETA2, PHEX, PHF11, PHF12, PHF19, PHF2, PHF8, PHGDH, PHIP, PHKA1, PHKA2, PHLDA1, PHLPP1, PHRF1, PHTF2, PHYHIPL, PI15, PI4K2A, PI4KB, PIANP, PIAS3, PIGA, PIGB,
PIGC, PIGN, PIGO, PIGP, PIGT, PIGU, PIH1D1, PIK3AP1, PIK3C2B, PIK3R5, PIMREG, PINX1, PIP4K2A, PIP4K2B, PIP4P1, PIP4P2, PIP5KL1, PIR, PISD, PITPNA, PITPNB, PITPNM2, PITPNM3, PJA1, PJA2,
PKD2, PKIA, PKP4, PLA2G2C, PLA2G3, PLA2G7, PLAC9, PLAGL1, PLAT, PLAUR, PLBD2, PLCD1, PLCE1, PLCG1, PLCH1, PLD2, PLEC, PLEKHA1, PLEKHA3, PLEKHA5, PLEKHA6, PLEKHA8, PLEKHB2, PLEKHF1, PLEKHG2,
PLEKHH2, PLEKHM1, PLEKHM2, PLEKHO1, PLEKHS1, PLIN2, PLIN4, PLK1, PLK2, PLK4, PLLP, PLOD1, PLOD3, PLPBP, PLPP2, PLPP4, PLPP5, PLSCR4, PLTP, PLXDC1, PLXNA1, PLXNA4, PLXNB1, PLXNB3, PLXNC1,
PLXND1, PM20D2, PMPCB, PNP, PNRC1, POC1B, PODXL, POFUT2, POFUT4, POGK, POGLUT1, POGLUT3, POGZ, POLD2, POLD3, POLDIP2, POLE, POLH, POLR1D, POLR1F, POLR1H, POLR2A, POLR2B, POLR2C, POLR2H,
POLR2M, POLR3A, POLR3D, POLR3K, POM121C, POMT2, PON2, POP7, POPDC1, POPDC2, POPDC3, POSTN, POT1, POU6F1, PPARD, PPARG, PPARGC1A, PPAT, PPCS, PPFIBP1, PPHLN1, PPIE, PPIF, PPIG, PPIH,
PPIL1, PPIL2, PPIL3, PPIL4, PPM1B, PPM1F, PPM1G, PPM1L, PPME1, PPP1R12B, PPP1R12C, PPP1R15A, PPP1R15B, PPP1R3C, PPP1R7, PPP1R8, PPP1R9A, PPP2R1B, PPP2R2A, PPP2R2C, PPP2R5C, PPP4R2, PPP4R3A, PPP6C, PPP6R1,
PPP6R3, PPWD1, PRAP1, PRCC, PRCP, PRDM1, PRDM4, PRDX3, PRDX4, PREB, PRELID3B, PRELP, PREP, PREPL, PREX1, PRICKLE2, PRIM2, PRIMA1, PRKAA1, PRKAB1, PRKAB2, PRKAG1, PRKAG2, PRKAR2B, PRKCA,
PRKCE, PRKCH, PRKD1, PRKG1, PRKRA, PRM1, PRMT1, PRMT2, PRNP, PROM2, PRORP, PRPF3, PRPF39, PRPF4, PRPF40A, PRPF6, PRPS1, PRR13, PRR14L, PRR30, PRRG1, PRRT1, PRRT3, PRRX2, PRSS23,
PRSS36, PRUNE1, PRXL2C, PSEN1, PSIP1, PSKH1, PSMA3, PSMB3, PSMB7, PSMC1, PSMC5, PSMD1, PSMD10, PSMD11, PSMD12, PSMD3, PSMD7, PSMD8, PSMD9, PSME1, PSME2, PSME4, PSMF1, PSPC1, PSPH,
PTBP2, PTCH1, PTCHD1, PTGER3, PTGES, PTGES2, PTGFRN, PTGIS, PTK7, PTN, PTOV1, PTPN1, PTPN11, PTPN12, PTPN21, PTPN3, PTPN4, PTPN9, PTPRA, PTPRB, PTPRD, PTPRG, PTPRK, PTRH1, PTRH2,
PTTG1IP, PUF60, PUM2, PUM3, PUS1, PUS10, PUS3, PUS7, PVALB, PWP1, PWWP3B, PXDN, PXMP4, PYGB, PYGL, PYGO1, PYM1, PYROXD1, PYURF, QPRT, QTMAN, R3HDM1, RAB11A, RAB13, RAB15,
RAB18, RAB19, RAB1A, RAB22A, RAB27A, RAB27B, RAB30, RAB31, RAB34, RAB35, RAB36, RAB3D, RAB3GAP1, RAB3GAP2, RAB40B, RAB4A, RAB6A, RAB8B, RAB9A, RABAC1, RABGEF1, RABIF, RACGAP1, RAD18, RAD21,
RAD51AP1, RAD54B, RAI14, RAI2, RALA, RALB, RALGDS, RALGPS2, RAMP2, RANBP10, RANBP17, RANBP3, RANBP9, RANGAP1, RAP1GAP2, RAP2C, RAPGEF1, RAPGEF2, RAPH1, RARA, RARG, RARRES2, RARS1, RARS2, RASAL2,
RASGRP1, RASIP1, RASL12, RASSF2, RASSF8, RB1, RBAK, RBBP5, RBBP6, RBBP9, RBCK1, RBFOX2, RBKS, RBL1, RBL2, RBM10, RBM15, RBM17, RBM18, RBM22, RBM24, RBM26, RBM38, RBM47, RBM48,
RBM5, RBM6, RBM7, RBM8A, RBMS1, RBMS2, RBPJ, RBPMS, RBPMS2, RBSN, RC3H1, RCAN1, RCBTB1, RCBTB2, RCN2, RCOR1, RCOR3, RCSD1, RDH11, RECK, RELCH, RELT, REM1, REPIN1, REPS1,
REPS2, RER1, RERE, RERG, REST, RET, RETREG1, RETREG2, RETREG3, RETSAT, REXO2, REXO5, RFC1, RFC2, RFC3, RFC4, RFC5, RFK, RFLNA, RFTN1, RFWD3, RFX1, RFX3, RGL1, RGL2,
RGMA, RGPD4, RGS10, RGS2, RGS22, RHBDD1, RHEB, RHNO1, RHOA, RHOB, RHOBTB1, RHOBTB3, RHOQ, RHOT1, RHOU, RHPN2, RIC1, RIC3, RIC8B, RICTOR, RIDA, RIF1, RIGI, RILPL1, RIMKLB,
RIN3, RING1, RIOK3, RIPK3, RIT1, RLF, RLIM, RMDN1, RMI2, RMP64, RNASEH2B, RNASET2, RNF103, RNF11, RNF111, RNF114, RNF115, RNF125, RNF13, RNF139, RNF141, RNF144A, RNF144B, RNF145, RNF146,
RNF149, RNF150, RNF167, RNF170, RNF181, RNF19A, RNF2, RNF217, RNF224, RNF26, RNF40, RNF41, RNF5, RNF7, RNFT2, RNGTT, RNLS, ROBO1, ROBO2, ROCK1, ROCK2, ROR1, RORA, RORB, RPA1,
RPA3, RPAP2, RPE, RPF2, RPL13A, RPL21, RPL27A, RPL3, RPL32, RPL35, RPL39, RPL7, RPLP1, RPP21, RPP25L, RPP30, RPP38, RPP40, RPRD1B, RPS19, RPS2, RPS23, RPS25, RPS6KA3, RPS6KB1,
RPS6KC1, RPS7, RPS8, RRAGC, RRAS, RRM2, RRP15, RRP1B, RSC1A1, RSF1, RSL1D1, RSPRY1, RSRC2, RTCB, RTL1, RTN4IP1, RTN4R, RTN4RL1, RTTN, RUBCN, RUFY2, RUNX1T1, RUNX3, RUSC2, RUVBL1,
RUVBL2, RWDD2A, RWDD4, RXRB, RYBP, RYR2, S100A6, S1PR2, S1PR3, SACK1A, SACM1L, SALL1, SALL2, SAMD4B, SAMD8, SAP130, SAP30BP, SAP30L, SAR1A, SARAF, SARM1, SARS1, SAV1, SBDS, SBNO1,
SC5D, SCAF11, SCAF4, SCAF8, SCAI, SCAMP2, SCAND1, SCAPER, SCARF2, SCD, SCD5, SCFD1, SCFD2, SCLT1, SCLY, SCMH1, SCML1, SCML2, SCNN1A, SCO1, SCPEP1, SCRN2, SCYL2, SDC3, SDE2,
SDF2, SDF4, SDK1, SEC11A, SEC14L1, SEC22A, SEC22C, SEC23B, SEC23IP, SEC24B, SEC24C, SEC61A1, SEC61A2, SEC61B, SEC62, SEC63, SECISBP2L, SELENOM, SELENON, SELL, SEM1, SEMA3A, SEMA3B, SEMA4D, SEMA6D,
SENP1, SENP3, SENP5, SEPTIN11, SEPTIN2, SEPTIN9, SERINC1, SERINC3, SERPINB1, SERPINB9, SERPINE1, SERPINE2, SERTAD2, SERTAD3, SERTAD4, SESN1, SESN3, SESTD1, SETD2, SETD3, SETD5, SETD7, SETDB1, SETDB2, SETX,
SF3B4, SFMBT2, SFT2D1, SFXN2, SFXN3, SFXN4, SFXN5, SGCA, SGCD, SGF29, SGK1, SGMS1, SGO2, SGPL1, SGPP1, SGPP2, SGSH, SGSM1, SH2B3, SH3BGRL2, SH3BP2, SH3D19, SH3GL2, SH3GLB1, SH3GLB2,
SH3KBP1, SH3PXD2A, SH3RF1, SH3YL1, SHANK1, SHC1, SHISA5, SHISA9, SHQ1, SHTN1, SIAE, SIDT2, SIGIRR, SIK3, SIKE1, SIN3A, SIPA1L1, SKA2, SKIC2, SKIC8, SLA-DQB1, SLA2, SLAIN1, SLC10A3, SLC10A7,
SLC12A6, SLC16A1, SLC16A5, SLC16A7, SLC17A5, SLC19A1, SLC1A3, SLC1A5, SLC22A3, SLC25A1, SLC25A11, SLC25A12, SLC25A13, SLC25A17, SLC25A24, SLC25A27, SLC25A28, SLC25A29, SLC25A36, SLC25A38, SLC25A4, SLC25A40, SLC25A43, SLC25A44, SLC28A3,
SLC29A3, SLC2A10, SLC2A12, SLC2A8, SLC30A1, SLC30A4, SLC30A5, SLC30A7, SLC33A2, SLC34A2, SLC35A2, SLC35A3, SLC35A5, SLC35B1, SLC35B2, SLC35B3, SLC35B4, SLC35E3, SLC35G1, SLC37A4, SLC38A12, SLC38A5, SLC38A6, SLC38A9, SLC39A1,
SLC39A11, SLC39A2, SLC39A7, SLC3A1, SLC41A2, SLC41A3, SLC44A3, SLC44A4, SLC49A4, SLC4A3, SLC4A4, SLC4A7, SLC50A1, SLC5A9, SLC60A1, SLC61A1, SLC6A15, SLC6A17, SLC71A1, SLC7A7, SLC7A8, SLC7A9, SLC8A2, SLC9A1, SLC9A4,
SLC9A6, SLC9A8, SLC9A9, SLCO1A2, SLCO3A1, SLIRP, SLIT2, SLIT3, SLMAP, SMAD2, SMAD9, SMAP1, SMAP2, SMARCA1, SMARCA4, SMARCAD1, SMARCAL1, SMARCB1, SMARCC1, SMARCC2, SMARCD1, SMARCD2, SMC1A, SMC2, SMC4,
SMC6, SMG5, SMG6, SMG7, SMIM15, SMN1, SMNDC1, SMO, SMPD1, SMPD4, SMS, SMU1, SMYD2, SMYD5, SNAP23, SNAPC1, SNAPC3, SND1, SNF8, SNORC, SNRK, SNRNP200, SNRNP40, SNRPA, SNRPA1,
SNRPD2, SNRPG, SNTB1, SNTB2, SNW1, SNX1, SNX13, SNX14, SNX18, SNX19, SNX2, SNX27, SNX29, SNX3, SNX30, SNX5, SNX7, SNX9, SOBP, SOCS3, SOCS4, SOCS5, SOCS6, SOD2, SORBS2,
SORBS3, SORCS2, SORD, SORT1, SOS1, SOS2, SOSTDC1, SOX13, SOX17, SP2, SP4, SPAG1, SPAG5, SPAG9, SPAST, SPATA17, SPATA18, SPATS2, SPCS3, SPECC1L, SPG11, SPG7, SPI1, SPINT2, SPNS1,
SPNS2, SPO11, SPOCK2, SPOCK3, SPON1, SPOP, SPOPL, SPPL2A, SPPL3, SPRED2, SPRY1, SPRY2, SPRYD7, SPTAN1, SPTLC1, SPTLC2, SQOR, SRBD1, SRC, SRCAP, SREK1IP1, SRGAP1, SRGAP2, SRGN, SRP54,
SRP68, SRP72, SRP9, SRPRB, SRRT, SRSF10, SRSF11, SRSF12, SRSF4, SRSF5, SRSF9, SS18, SS18L2, SSBP1, SSBP4, ssc-miR-1249, ssc-miR-181d-5p, ssc-miR-199b-5p, ssc-miR-296-5p, ssc-miR-30a-5p, ssc-miR-455-3p, ssc-miR-769-3p, SSH1, SSH3, SSPN,
SSR1, SSR3, SSR4, SSRP1, SSTR1, SSTR5, ST3GAL2, ST6GAL1, ST6GAL2, ST6GALNAC2, ST7, ST7L, STAG1, STAG2, STAM, STAM2, STARD7, STAT2, STAT5A, STAT5B, STAU1, STBD1, STIL, STIM1, STIP1,
STK16, STK17B, STK24, STK3, STK35, STK36, STK38, STMN2, STON2, STOX2, STRADA, STRADB, STRBP, STRN, STRN4, STUB1, STUM, STX18, STX2, STX6, STX7, STXBP1, STXBP3, STXBP6, STYX,
SUCLA2, SUCLG2, SUCO, SUDS3, SUFU, SUN1, SUN2, SUOX, SUPT20H, SUPT3H, SUPT4H1, SUPT5H, SUPT6H, SUPT7L, SUPV3L1, SUSD6, SVIL, SYAP1, SYCE2, SYF2, SYMPK, SYNC, SYNE2, SYNE4, SYNGAP1,
SYNJ2, SYPL1, SYT11, SYT12, SYT9, SYTL2, SZRD1, SZT2, TAB1, TAB3, TACSTD2, TADA1, TADA2A, TADA2B, TADA3, TAF15, TAF1B, TAF4, TAF4B, TAF5L, TAGLN2, TAL1, TANC1, TANC2, TAOK2,
TAOK3, TAP1, TAPBPL, TARBP1, TARDBP, TASOR, TATDN2, TATDN3, TAX1BP1, TBC1D1, TBC1D10A, TBC1D13, TBC1D15, TBC1D19, TBC1D22A, TBC1D23, TBC1D2B, TBC1D30, TBC1D31, TBC1D5, TBC1D8B, TBC1D9, TBCB, TBCE, TBCK,
TBL2, TBPL1, TBX3, TC2N, TCEA1, TCEANC, TCF21, TCF25, TCF7L2, TCFL5, TCN2, TCP1, TCTN1, TCTN3, TDG, TDRD3, TEAD3, TEAD4, TEK, TENM1, TENM3, TENT5A, TENT5C, TEP1, TERF1,
TERF2, TERF2IP, TESK1, TET3, TEX10, TEX14, TEX261, TEX264, TFAM, TFB1M, TFCP2L1, TFIP11, TFPI2, TFRC, TGFB2, TGFBR1, TGFBR3, TGFBRAP1, TGM2, THAP11, THAP12, THBS2, THBS3, THG1L, THNSL2,
THOC1, THOC6, THOC7, THRB, THSD7A, THUMPD2, THUMPD3, TIA1, TIAL1, TIMCC, TIMM21, TIMM22, TIMM50, TIMP1, TINF2, TIPARP, TIPIN, TIPRL, TJP2, TKT, TLCD3A, TLE1, TLE2, TLE4, TLK1,
TLN1, TLN2, TLR2, TLR4, TM2D2, TM2D3, TM4SF1, TM4SF20, TM7SF3, TM9SF2, TMA7, TMBIM1, TMBIM4, TMC7, TMCC1, TMCC3, TMED3, TMED4, TMED8, TMEFF2, TMEM106B, TMEM115, TMEM127, TMEM128, TMEM131L,
TMEM132C, TMEM135, TMEM144, TMEM165, TMEM167B, TMEM170A, TMEM175, TMEM176B, TMEM181, TMEM183A, TMEM184B, TMEM184C, TMEM185A, TMEM191C, TMEM203, TMEM209, TMEM214, TMEM237, TMEM245, TMEM248, TMEM254, TMEM255A, TMEM259, TMEM26, TMEM260,
TMEM263, TMEM268, TMEM278, TMEM33, TMEM39A, TMEM41A, TMEM41B, TMEM42, TMEM43, TMEM44, TMEM62, TMEM63B, TMEM65, TMEM67, TMEM68, TMEM70, TMEM87A, TMEM98, TMLHE, TMOD2, TMOD3, TMTC1, TMTC2, TMTC3, TMTC4,
TMUB1, TMUB2, TMX1, TMX3, TNC, TNFAIP3, TNFRSF11A, TNFRSF12A, TNFRSF18, TNFSF12, TNNI1, TNPO1, TNPO2, TNPO3, TNRC18, TNRC6B, TNRC6C, TNS1, TNS3, TNXB, TOM1L1, TOMM20, TOMM34, TOMM7, TOP1,
TOP2B, TOR1AIP1, TOR3A, TOX3, TOX4, TP23, TP53, TP53BP1, TP53BP2, TP53INP2, TP53RK, TPCN1, TPP2, TPPP, TPPP3, TPRA1, TPX2, TRA2A, TRADD, TRAF1, TRAF3, TRAF3IP2, TRAF5, TRAK1, TRAK2,
TRAM2, TRANK1, TRAP1, TRAPPC2L, TRAPPC4, TRAPPC6B, TRAPPC8, TRAPPC9, TRARG1, TRDMT1, TRERF1, TRIAP1, TRIM23, TRIM24, TRIM25, TRIM26, TRIM27, TRIM33, TRIM35, TRIM44, TRIM47, TRIM8, TRIM9, TRIO, TRIP11,
TRIT1, TRMT10A, TRMT112, TRMT2A, TRMT6, TRMT9B, TRNAU1AP, TRPC4, TRPM7, TRPS1, TRUB1, TSC1, TSC2, TSC22D2, TSEN15, TSHZ1, TSKU, TSLIG3A, TSNAX, TSPAN13, TSPAN14, TSPAN2, TSPAN7, TSPAN9, TSPYL2,
TSR3, TSTD1, TSTD2, TTBK1, TTC13, TTC14, TTC22, TTC23, TTC28, TTC3, TTC31, TTC33, TTC39A, TTC9C, TTI1, TTK, TTL, TTLL1, TTLL10, TTLL12, TTLL3, TTLL5, TTPAL, TUBB1, TUBB2B,
TUBB4A, TUBGCP4, TUFM, TULP4, TUT7, TVP23C, TWF1, TWF2, TXLNG, TXN2, TXNDC11, TXNL1, TXNRD1, TYMS, TYROBP, TYSND1, U2AF1L4, U2SURP, UAP1, UBA5, UBA6, UBALD1, UBALD2, UBD, UBE2A,
UBE2C, UBE2D4, UBE2N, UBE2Q1, UBE2W, UBE2Z, UBE3B, UBE3C, UBE4B, UBFD1, UBL5, UBL7, UBLCP1, UBP1, UBQLN4, UBR1, UBR2, UBR3, UBTD2, UBTF, UBXN1, UBXN2B, UBXN4, UBXN7, UCHL1,
UCHL3, UCHL5, UFC1, UFD1, UFL1, UFM1, UGCG, UGDH, UGGT1, UGGT2, UGP2, UHMK1, UHRF2, UIMC1, ULK1, UMPS, UNC13D, UNC45B, UNC50, UNC5B, UNG, UNK, UPF3B, UPK1B, UPK3BL2,
UPRT, UQCC2, UQCR10, UQCRC1, UQCRFS1, UROS, USF1, USF3, USO1, USP1, USP10, USP15, USP19, USP21, USP3, USP30, USP32, USP34, USP37, USP38, USP4, USP40, USP45, USP54, USP6NL,
USP8, USPL1, UST, UTP11, UTP14A, UTP23, UTP25, UTP4, UVRAG, UXS1, VAC14, VAMP3, VAMP4, VAMP7, VANGL1, VANGL2, VAPA, VARS2, VASH1, VASH2, VAX1, VBP1, VCAM1, VCPIP1, VDAC2,
VEGFA, VEZT, VGLL3, VGLL4, VHL, VIRMA, VKORC1L1, VLDLR, VMA12, VMA21, VMP1, VPS13B, VPS13D, VPS26A, VPS28, VPS33A, VPS35, VPS35L, VPS37A, VPS39, VPS41, VPS4A, VPS4B, VPS52, VPS53,
VPS54, VPS72, VPS8, VRK1, VSIG10, VSIG4, VSIR, VSTM4, VTA1, VTI1A, VTN, VWA5B2, WAPL, WARS1, WASF2, WASHC1, WASHC4, WASL, WBP1, WBP11, WBP1L, WDFY3, WDR11, WDR12, WDR13,
WDR19, WDR20, WDR26, WDR31, WDR35, WDR43, WDR47, WDR48, WDR55, WDR59, WDR6, WDR7, WDR70, WDR75, WDR86, WDTC1, WFDC2, WHR1, WIPF2, WIPI2, WNK1, WNK3, WNT2, WNT2B, WNT7A,
WRN, WSB2, WSCD1, WT1, WTAP, WWC1, WWOX, WWP1, WWP2, WWTR1, XBP1, XIAP, XK, XKR6, XPC, XPNPEP3, XPO1, XPO4, XPO5, XPO6, XPO7, XPOT, XRCC5, XRN1, XRN2,
YBX1, YIPF1, YIPF2, YLPM1, YPEL1, YPEL5, ZAR1, ZBP1, ZBTB10, ZBTB11, ZBTB22, ZBTB33, ZBTB35, ZBTB38, ZBTB39, ZBTB41, ZBTB43, ZBTB44, ZBTB47, ZBTB6, ZBTB7A, ZBTB7C, ZC3H12C, ZC3H13, ZC3H14,
ZC3H15, ZC3H7A, ZC3HAV1, ZCCHC14, ZCCHC17, ZCCHC2, ZCCHC24, ZCCHC7, ZDHHC14, ZDHHC16, ZDHHC17, ZDHHC2, ZDHHC20, ZDHHC3, ZDHHC9, ZEB1, ZEB2, ZFAND2B, ZFAND3, ZFAND5, ZFC3H1, ZFHX3, ZFP14, ZFP30, ZFP36L2,
ZFP64, ZFPM2, ZFYVE1, ZFYVE21, ZFYVE9, ZGPAT, ZHX1, ZKSCAN1, ZKSCAN8, ZMIZ1, ZMIZ2, ZMPSTE24, ZMYM2, ZMYM4, ZMYM5, ZMYND8, ZNF106, ZNF134, ZNF142, ZNF148, ZNF217, ZNF239, ZNF24, ZNF280B, ZNF280C,
ZNF281, ZNF287, ZNF292, ZNF318, ZNF326, ZNF329, ZNF362, ZNF384, ZNF398, ZNF423, ZNF436, ZNF445, ZNF449, ZNF462, ZNF507, ZNF512, ZNF516, ZNF518B, ZNF565, ZNF572, ZNF606, ZNF609, ZNF618, ZNF662, ZNF664,
ZNF70, ZNF703, ZNF706, ZNF75D, ZNF770, ZNF792, ZNF800, ZNF827, ZNF862, ZNRF2, ZNRF3, ZRANB1, ZRANB2, ZSCAN26, ZSCAN29, ZXDC, ZYG11B, ZZEF1, ZZZ3

Genes annotated directly: confidence 2, Array (1022):
LGALSL, BGN, SLC30A6, PRKCI, SLC31A1, H3-3A, PPP2R1A, RND3, GOSR1, SREBF2, TM9SF4, ssc-miR-202-5p, YEATS2, TMEM45A, CAPN2, ILRUN, ANG, CLTC, MYOF, PTDSS1, PRPF8, COPZ1, TIMP2, CDC27, PI4KA,
GSTA4, SLA-2, SRSF6, CAPZB, C1QTNF6, SP1, ARPC5, RAB11FIP2, ERP44, CSNK2A2, PCOLCE, FBN1, PDIA4, HMGCS1, HDAC1, IKZF3, KRTCAP2, DAZAP2, MGA, MMADHC, CREB3L2, SLC22A17, SUCLG1, ECPAS, LPCAT3,
ITGA8, CLIC4, CCT3, RFX7, CD47, TPI1, SF3A3, FCGRT, FOXO3, YAP1, YWHAG, MEF2A, MTCL2, SLA-6, PDE4D, PAPOLA, MAGED1, SYNE1, RPL19, MYL12A, GABBR1, PKN2, ANKRD9, GNB5, ZYX,
HNRNPK, CBX3, IFIT5, PIK3C3, UTRN, FERMT2, MED28, PGR, A0A287BDP1_PIG, EMP2, CAP2, COPG1, TRAM1, MORF4L2, MMP2, ARVCF, PPP1R2, EEF1B2, HNRNPF, FHIP2A, WLS, IDH2, KIDINS220, LGALS9, ADAMTS9,
LAMB1, ZBTB20, PCBP2, NDUFS4, CTSB, CCNG1, MED13, MYLK, PPP2CB, CCDC6, CNOT8, AGFG1, ATF7IP, NELFCD, A0A287B6B5_PIG, SERPINH1, ELOVL5, PICALM, CALU, BPNT2, STAT1, SFRP1, CBFA2T2, PLP2, TMEM59,
FRYL, EIF1AY, H1-3, MRPS21, PGAP1, RXFP1, FNDC3B, MYO1D, FKBP10, ADGRA2, RDX, TMED2, ANP32A, ATXN1, ATRX, CCDC186, BNC2, GGN, GTF2A2, HOXA10, THBS1, BUB3, TUBG2, SUZ12, TTC7B,
YIPF3, NISCH, TIMP3, SUMO2, ST13, PPP3CA, PIAS1, G3BP1, SRSF3, C1QB, RAB5A, H2AC21, TRRAP, DCAF7, EPHA4, FOXN3, LCLAT1, JAZF1, CDKL5, SOD1, LAMA4, KRT8, ZDHHC6, PRTFDC1, ARNT,
ACOX1, GET4, EIF4G1, VPS29, ALG11, DDR2, TBL1XR1, PNISR, RBBP7, USP9X, ENTPD1, COPA, PPP1CB, KMT2E, RPS9, DLG5, TMEM141, NUDT4, PARVA, NPTN, DDX6, PPP3CB, ZMYM3, ECHDC1, TET2,
ANKLE2, FOXK2, GLT8D1, RMND5A, BTBD7, CCNY, CYB5B, RPN1, MSMO1, FYCO1, ANXA11, PRRC2C, USP7, SERBP1, TAF1, ERBB4, ABCG2A, FBXO32, CRADD, COX5A, RNF4, SQLE, ABCC9, SDC4, FAIM2,
CNIH4, SEMA5A, ACTR2, MTDH, LTBP1, PPM1A, ACTR3, IVD, DDX17, F11R, MAB21L3, FXYD6, NSD3, SLPI, POLDIP3, CLINT1, TPM1, PGAM1, THRAP3, DYNLRB1, RPL10A, RYK, UBE2K, PLCB4, DCP1A,
ATF4, NOTCH2, EIF3H, RAB7A, PSAP, ZMAT2, STX17, RRAGA, PCDH9, JPT2, MGLL, PDE5A, RPS6, ABCB7, ACO2, UBE2J1, SEMA3C, POU2F1, PCK1, SYNCRIP, SNAI2, P4HA1, DES, PLPP1, MAPK1,
ARHGAP35, RALGAPA1, PCLAF, PAK2, EIF3L, MEAF6, COPZ2, DYNLT1, EMX2, ROMO1, FBXL20, ABLIM1, CD164, SRSF7, HUWE1, CDC42, ZFP36L1, LOC100515554, CHMP4A, HACD2, SP3, VEZF1, EIF4E3, ITGA6, CALM1,
DPY30, S100A11, UBE2L3, KARS1, KLF5, PEX19, RPS12, TCAF1, MAPRE1, CNN3, CLOCK, SYNJ2BP, MET, CXCL12, AGPAT1, HIF1A, ALCAM, PTEN, MKLN1, NDUFV3, IGFBP7, ATP5F1B, MAN1A2, HSD17B4, RALBP1,
DPM1, ATP5F1A, CACUL1, LRP6, USP24, SLC3A2, UBAP2L, PRRC2A, SLC8A1, TSC22D3, SMARCA2, TAOK1, DTD1, APEX1, SLA-11, ARRDC4, SLC25A3, HMGN4, TJP1, PRKD3, COX6A1, FMOD, ST3GAL3, GLTP, DPAGT1,
MDH2, PXK, PPT2, AGER, SCARA3, MDH1, MED12, FNBP1, EXOSC7, MRPS10, RPS27, CTNNB1, YWHAQ, SORCS1, PAX2, CDC45, TET1, NCOA1, SNU13, CHP1, MAGT1, CCNB1, HSD17B8, HSP90AA1, SF3B1,
GOT2, OGN, KLHL28, SCARB1, ZNF652, EIF4EBP2, MEX3C, PARM1, ASAH1, KCMF1, CUL3, ACTC1, FOXO1, H2AZ1, TGFBR2, MBNL1, EI24, RPSA, MRPL17, RAB23, DDR1, CUL1, ANXA5, MAP1B, PRRX1,
RCC2, RPS5, CD9, SCAMP3, SAP18, ERC1, TWSG1, APLP2, RAN, DAD1, HSPB8, MAX, AIDA, CNTN4, CLDN4, HNRNPL, SLA-DRB1, IGFBP5, CLDND1, WIPF1, COPS3, UBA3, GPAT4, ABHD2, KMT2A,
PRKAR1A, SRF, EDNRB, RAE1, NAAA, PIK3R1, ACLY, MSRB3, EIF3K, GLG1, FEM1B, SMC3, FBLN1, RPS24, KCNJ8, TACC1, NBR1, ATP6V0E1, KIRREL1, EXOC2, MID1, PBX1, MICU2, LAMA2-2, SLK,
GNAI2, TXNDC5, RPL12, PDHA1, PFN2, MECOM, SULF2, ERCC3, ISG12(A), ARFGAP3, PCBP1, TSN, PPP1CC, SPRED1, LGALS8, NEO1, LENG8, SURF4, PTBP3, XPNPEP1, UBE4A, SDCBP, SEPTIN7, CDC42EP3, LIX1L,
CDIPT, HNRNPA2B1, PDIA6, ANKIB1, TMSB10, RTN3, LAPTM4A, NUFIP2, TFG, MSL3, SLC29A1, RXFP2, THOC2, YWHAH, SF3A1, TUT4, KDM2A, ANTXR1, GYG1, ITM2C, EXOC4, IST1, ARCN1, NCK2, ISLR,
SEC24D, WDR82, POLR2G, GTF2I, RPL24, QDPR, ESD, SDHA, RC3H2, PRKAR2A, SFRP2, GNG2, SLC30A9, ATP5MC2, TOMM22, RBM39, HSPA5, UBR4, ITGA1, CDC73, MTMR2, MED6, SPATS2L, SLC38A2, CAVIN3,
SLC2A3, SLC44A1, SMARCA5, NFE2L2, TUSC3, MORF4L1, IL6ST, CETN2, UBAP2, RPL6, ARL6IP1, TAF9B, CACHD1, ACTN4, TSPAN3, CDK4, SYNPO2, PLOD2, RNPS1, HTRA1, STAT3, SRPRA, ADGRE5, PRUNE2, DAB2,
UBN2, SSB, SETBP1, LOC100624648, MPZL1, MEA1, ACY1, RAB14, FTL, PTPRS, CPNE1, SET, GSK3B, PCNA, SNX17, PDIA3, FYN, LAPTM4B, FRS2, TMSB4X, TNKS2, CNOT9, TRPC4AP, USP25, CSTB,
AMOTL1, STT3B, ND4L, GLIS3, CNOT2, MLEC, YBX3, ACTR1A, AR, BBX, ODF2, KIF5B, EIF2A, ZNF644, SEL1L, RAB2A, NCKAP1, LDHB, RGS5, SLC6A8, EPB41L4B, RAB10, ADGRL2, TRPC1, B2M,
BSG, ARPC2, GPCPD1, SERPINF1, ARL6IP6, OXSR1, STAU2, ATP11B, MAOA, PRMT5, VDAC3, CTDSPL, LOC100739719, BMPR1A, CNOT1, ABCE1, PSAT1, RALGAPB, LRBA, PDGFRA, CES3, ATP9A, ANKRD17, SCARB2, OAS2,
GABARAP, TNFRSF1B, HACD3, JUP, LOC100515348, TRIOBP, ARID2, SLA-DQA, PSMA4, CCNI, ADNP, TMEM231, ATAT1, ARF1, ssc-miR-150, EDNRA, PRP4K, LOC100624650, LOC100154071, FRZB, EMC4, HNRNPC, DIP2C, ATXN3, GFPT1,
TAF2, HSPB6, MACF1, FGFR2, EWSR1, IRAG1, HECTD2, ARL15, TCF4, REV3L, ECE2, CCT4, DEGS1, COL5A2, ENPP1, TMEM47, CEBPZ, HADH, JOSD1, LOC100737113, NID1, RSPO3, HSP90B1, H2AW, BIRC6,
PSENEN, HNRNPUL1, PIP5K1A, TBCD, PTAR1, DCN, ZMYND11, EIF6, LANCL2, GPM6B, A2M, PHF20L1, SHOC2, DDOST, HNRNPDL, EIF4A2, HOOK3, CPED1, ABHD16A, POLR2F, PKIG, MAPK1IP1L, TRIP12, LAMTOR5, NACA,
NKTR, NF1, AKR1A1, RALY, ATP2B4, RANBP1, RPRD2, C16orf72, ADD3, TMEM131, TNKS, DTNA, ANO6, GNA13, R3HDM2, SLC40A1, RNF10, TPR, WAC, PDCD6IP, PTPN14, ATP5IF1, NDUFB8, PLS1, SELENOP,
LUZP1, JMJD1C, NMU, TM9SF3, NOP58, ZNF207, FAM171A1, EIF5, RPL36AL, A0A5G2QBT0_PIG, ATP1B1, ATF6, VAPB, NRAS, ANXA6, AIMP1, TRA2B, PIK3C2A, AGPS, SH3BGRL, SLC25A5, ERLIN2, COL5A1, PDZD8, SEC23A,
CD55, ALDH18A1, BNIP3L, FBXO21, CYLD, CTSH, SRI, STT3A, TOP2A, FDFT1, IGF1R, LOC102164863, SORBS1, ALS2, MTCH1, DKC1, CCDC25, DBNDD2, UQCRC2, PGRMC2, SGCE, FUBP1, ATG4A, RRBP1, MCM2,
TTYH3, SRPK1, SLC39A9, TUBB, SMIM11, SERP1, GMFB, SELENOF, NXN, SLAIN2, DIMT1, VKORC1, ACTR10, VCP, DPYSL2, PRLR, PSME3, RHBDD2, YWHAZ, CHMP2B, OXA1L, HSPD1, SMAD4, OGA, THY1,
ABI3BP, TSPAN1, ACTN1, DTNB, PLPP3, ATP2B1, PABPC1, USP22, LOC102165761, EXOC1, PPIA, CPNE3, MPPED2, PABPN1, NCOA6, CCNL2, GSC2, KCNMA1, AP1G1, GANAB, BMPR2, SMTN, TP53INP1, ITPA, MYADM,
CSNK2A1, TPST1, THSD4, TXNDC15, F1S4M2_PIG, RPS18, ARPC1A, CNGB1, RB1CC1, BCLAF1, FUS, PSMB6, NFE2L1, LOC100517166, MYH11, ATP8, HLA-DRA, SRPX, PGK1, LRRC28, DEDD, PPA1, TMX4, ACTR1B, KAT6B,
SLC25A35, CSDE1, ERGIC2, TNRC6A, MIR328, CPSF3, ARRB2, CALD1, SEPTIN5, CPE, AKAP13, NICN1, MAL2, NAV1, PPP1R12A, OTUD5, TSPYL1, QKI, RNF38, SRSF2, THRA, ARHGEF9, PPIB, A0A5G2QKX6_PIG, BZW1,
COL6A2, GOLGA7, GOLPH3L, CCNT2, RPL34, LIMA1, B4GALT1, RHOJ, TXNDC12, CHRDL1, ACTG1, JCAD, GATAD2B, TES, MCCC2, PPP4R3B, KIF2A, PSMB1, UBA1, MED13L, TXNIP, ARL6IP5, STX5, PHYH, RNASE1,
PPT1, SH3PXD2B, RAD23B, FLOT1, KPNB1, DCTD, BCL7C, CCAR1, DROSHA, BAZ2B, WSB1, SRRM2, LDB2, SAT1, PRDX1, KIT, CERS2, LGMN, TMED10, DCTN4, UBE2H, PUM1, C5orf51, A0A286ZUD7_PIG, HSPG2,
ITGA9, CFLAR, ATXN2, SRSF1, CAP1, PLS3, RACK1, HIPK1, SDC2, ATP13A3, CPSF6, IPO5, GNA12, LTA4H, DYRK1A, DGCR2, GDI2, RTL6, LARP1, LY6G5B, IDS, RTF1, AMOT, EIF4A1, PDGFD,
CCSER2, BRD2, MAP4K3, SLA-DMA, SF3B3, EPRS1, NR2F2, RPL14, STOM, TXN, EIF4G3, MYL9, NFIB, ARPC4, UBB, EPB41L1, IGBP1, MLLT10, VCAN, TEAD1, QRICH1, KCNMB1, STX16-NPEPL1, ZBTB17, PBX2,
LPP, AP3M1, PTPN13, RABEP1, MBOAT2, ETV6, ILK, FBXL5, MLF2, WASHC5, SKP2, I3LBH4_PIG, ARHGAP5, COX7A2L, MSN, TMEM9B, ANAPC1, PSMB4, LAMC1, BAZ1B, ATF6B, DYNLL1, COL14A1, SPCS2, EIF5A,
PCMTD1, REEP3, TSC22D1, HMBOX1, NRP1, PNRC2, PRDM2, LOC100127131, SEC31A, FRAS1, PLD3, DNAJC10, PLCB1, ND3, BRAF, SYNGR1, ANTXR2, TAB2, PTP4A1, VPS36, TPD52, ID2

Genes annotated directly: confidence 3, Array (75):
SPARC, HSPA8, ATP6, SSR2, CCND2, ACTB, COL6A3, TMBIM6, YWHAB, COX1, COX3, ND2, NUDT3, ACTA2, NUCKS1, LOC100158121-2, GNAS, VIM, IGF1, CAV1, SPARCL1, GPI, ANXA2, SDHB, TLR3,
ND1, MUC13, RPL5, ATP5MC1, VCL, ND5, COL1A2, RPL8, NFAT5, TUBA4A, EEF1A1, IGF2, LAMP2, PGM5, RPS4X, FKBP1A, FN1, GAPDH, GJA1, ssc-miR-499-5p, FHL1, DDX39B, PKM, COL3A1, RPS3,
TAGLN, APP, ssc-miR-10a-5p, JAK1, ACTG2, CFL1, COL6A1, LOC100519675, HNRNPA1, RBMX, SON, EIF4H, ATP1A1, LOC100621389-5, TPM2, CYTB, OLA1, COX2, ITM2B, ND4, BAG6, LUM, RPL4, HSP90AB1, PTMA
